# mmu-miR-1839-5p

Organism: Mus musculus
Source: DIANA-TarBase v9

Targets supported by HITS-CLIP (143):
5031439G07Rik, Acap2, Acin1, Akap10, Ankib1, Arid1a, Arid1b, Arl4c, Arpc1b, Arpc4, Asap1, Ascc3, Atp2b1, Atp6v1b2, Bag4, Bltp2, Bpnt2, Brd8, Calcrl, Calm1, Capzb, Cbl, Ccdc71l, Ccnt2, Cd68,
Cdk17, Cds2, Chd2, Chd8, Cltc, Cmtm3, Cnot2, Cnot4, Cpd, Cramp1, Crebbp, Ctsb, Dctn4, Dda1, Ddx5, Dennd4c, Diaph1, Dnaja2, Dpysl2, Dync1li2, Elf2, Eps15, Fam168b, Gab3, Glg1,
Glyr1, Golga4, Golph3, Gpnmb, Gprasp3, Huwe1, Kat2a, Kdm2b, Lhfpl2, Lrp1, Macf1, Madd, Man1a2, Mknk1, Mllt1, Mob4, Msl2, Mtmr14, Mtmr4, Myl6, N4bp1, Naa60, Ncaph, Npat, Nploc4,
Nrros, Nsd1, Nufip2, Osbpl8, Otub1, Pcm1, Pdcd6ip, Pfkfb3, Phc3, Pik3ca, Pik3r5, Pla2g15, Plxna1, Polr2a, Prps1, Prrc2c, Rab40c, Reep3, Rmnd5a, Rnf213, Rnf38, Rps6ka1, S1pr2, Sbf2, Sdc3,
Sec24b, Setd5, Sf3a2, Sgk1, Sh3glb1, Sh3kbp1, Siglec1, Sipa1l1, Skil, Slc15a3, Slc2a1, Slc30a1, Slc38a2, Slc61a1, Slc6a6, Slco4a1, Smad4, Smchd1, Smg1, Snd1, Spen, Spred1, Srgap2, Strap, Strn3,
Tm9sf3, Tmem87b, Tmppe, Trim25, Ube2e3, Ube2j1, Ubr5, Ubxn6, Usf3, Usp25, Usp9x, Vps13a, Wdr37, Ylpm1, Ythdf1, Zbtb20, Zfyve1, Zmat3

Targets supported by qCLASH (2):
- Nop56 (NOP56 ribonucleoprotein)
- Gars1 (glycyl-tRNA synthetase 1)
